# muscle thin filament tropomyosin

Organism: Caenorhabditis elegans
Source: Gene Ontology annotations
Aspect: cellular component
Evidence codes: IDA direct assay

A form of the tropomyosin dimer found associated with actin and the troponin complex in muscle thin filaments.

Genes annotated directly (1):
- tni-1 (Troponin I 1): part of, IDA PMID:15743415

Identifier: GO:0005862
Parent terms: is a protein-containing complex; part of striated muscle thin filament
